rRNA (adenine-N1-)-methyltransferase activity
Candida dubliniensis CD36, Gene Ontology annotations

Catalysis of the reaction: S-adenosyl-L-methionine + adenine(645) in 25S rRNA = S-adenosyl-L-homocysteine + N(1)-methyladenine(645) in 25S rRNA.

Identifier: GO:0106142
Parent terms: is a rRNA (adenine) methyltransferase activity
Aspect: molecular function
Evidence codes: IEA electronic annotation

Genes annotated directly (1):
- RRP8 (25S rRNA (adenine645-N1)-methyltransferase): enables, IEA
